Gene set: PMC3459479 F1
Species: Homo sapiens
Database: Enrichr library PFOCR Pathways 2023
Study: PMC3459479
Set type: genes read from a pathway figure of a published paper
Resource: https://pfocr.wikipathways.org/

Genes (11):
RASA1 SHOC2 GRB2 KRAS CS SPRED1 BRAF NRAS CBL SOS1 HRAS
